Disease: holoprosencephaly 11
Species: Rattus norvegicus
Database: Rat Genome Database disease ontology annotations
Description: A holoprosencephaly that has material basis in heterozygous mutation in the CDON gene on chromosome 11q24.
Identifier: DOID:0110877
Synonyms: CDON-RELATED CONDITION; HPE11
Parent terms: is a autosomal dominant disease; is a holoprosencephaly
Evidence codes: ISO sequence orthology; ISS sequence or structural similarity

Genes annotated directly (1):
- Cdon (cell adhesion associated, oncogene regulated): ISO from OMIM; ISO from ClinVar PMID:16199547; ISS from MouseDO
